GO term: positive regulation of type 2 mitophagy
Species: Rattus norvegicus
Database: Gene Ontology annotations
Description: Any process that activates or increases the frequency, rate or extent of type 2 mitophagy.
Identifier: GO:1905091
Synonyms: positive regulation of Park2-mediated stimulation of mitophagy in response to mitochondrial depolarization; positive regulation of parkin-mediated stimulation of mitophagy in response to mitochondrial depolarization; positive regulation of PRKN-mediated stimulation of mitophagy in response to mitochondrial depolarization
Parent terms: is a positive regulation of mitophagy; is a regulation of type 2 mitophagy
Regulates: positively regulates type 2 mitophagy
Aspect: biological process
Evidence codes: IEA electronic annotation; ISO sequence orthology

Genes annotated directly (4):
- Gba1 (glucosylceramidase beta 1): acts upstream of or within, ISO
- Mul1 (mitochondrial E3 ubiquitin protein ligase 1): involved in, IEA; ISO
- Pink1 (PTEN induced kinase 1): involved in, IEA; ISO
- Prkn (parkin RBR E3 ubiquitin protein ligase): involved in, IEA; ISO

Genes annotated directly: involved in, ISO (7):
Cdc37 Hdac6 Tomm7 Huwe1 Hk2 Vdac1 Atp5if1
